Salvia sclarea: curated Gene Ontology annotations
Source: UniProt-GOA
Evidence codes: IDA direct assay; ISS sequence or structural similarity

diterpenoid biosynthetic process (biological process, GO:0016102)
- LPS (Copal-8-ol diphosphate hydratase TPSSA3, chloroplastic): involved in, IDA PMID:22834731; involved in, IDA PMID:23113661; involved in, IDA PMID:22959531
- SCS (Sclareol synthase, chloroplastic): involved in, IDA PMID:22834731; involved in, IDA PMID:23113661

chloroplast (cellular component, GO:0009507)
- LPS: located in, IDA PMID:22834731; located in, ISS
- SCS: located in, IDA PMID:22834731

copal-8-ol diphosphate synthase activity (molecular function, GO:0102161)
- LPS: enables, IDA PMID:22834731; enables, IDA PMID:23113661; enables, IDA PMID:22959531
